GO term: response to morphine
Species: Gallus gallus
Database: Gene Ontology annotations
Description: Any process that results in a change in state or activity of a cell or an organism (in terms of movement, secretion, enzyme production, gene expression, etc.) as a result of a morphine stimulus. Morphine is an opioid alkaloid, isolated from opium, with a complex ring structure.
Identifier: GO:0043278
Parent terms: is a response to isoquinoline alkaloid
Child terms with annotated genes: cellular response to morphine (1)
Aspect: biological process
Evidence codes: IEA electronic annotation

Genes annotated directly (1):
- SLC1A1 (solute carrier family 1 member 1): involved in, IEA

Further genes annotated to more specific terms (1):
- PPP1R19B (protein phosphatase 1 regulatory subunit 19B)
